xenobiotic catabolic process (GO:0042178)
Homo sapiens, miEAA, GO Annotations indirect mature

microRNAs (203):
hsa-miR-3622a-5p, hsa-miR-188-5p, hsa-miR-6842-5p, hsa-miR-1270, hsa-miR-5001-3p, hsa-miR-520h, hsa-miR-6829-3p, hsa-miR-4787-5p, hsa-miR-520g-3p, hsa-let-7a-5p, hsa-miR-7113-3p, hsa-miR-6849-5p, hsa-miR-3180-5p, hsa-miR-27b-3p, hsa-miR-4252, hsa-miR-367-3p, hsa-miR-6727-3p, hsa-miR-377-5p, hsa-miR-6814-5p, hsa-miR-181a-5p, hsa-miR-4254, hsa-miR-3973, hsa-miR-7703, hsa-miR-516b-3p, hsa-miR-26b-5p,
hsa-miR-7855-5p, hsa-miR-6751-5p, hsa-miR-148a-3p, hsa-miR-5193, hsa-miR-7162-5p, hsa-miR-197-3p, hsa-miR-1304-3p, hsa-miR-4710, hsa-miR-4695-3p, hsa-miR-4325, hsa-miR-6745, hsa-miR-30d-3p, hsa-miR-1-3p, hsa-miR-4284, hsa-miR-3161, hsa-miR-3692-3p, hsa-miR-665, hsa-miR-6134, hsa-miR-6728-3p, hsa-miR-5587-3p, hsa-miR-1261, hsa-miR-6780b-3p, hsa-miR-574-5p, hsa-miR-3911, hsa-miR-145-5p,
hsa-miR-4707-5p, hsa-miR-6800-3p, hsa-miR-5186, hsa-miR-5572, hsa-miR-3157-3p, hsa-miR-7109-5p, hsa-miR-660-3p, hsa-miR-3689d, hsa-miR-1178-3p, hsa-miR-18a-5p, hsa-miR-147a, hsa-miR-644a, hsa-miR-329-5p, hsa-miR-107, hsa-miR-6835-5p, hsa-miR-4708-5p, hsa-miR-6752-5p, hsa-miR-92b-3p, hsa-miR-5693, hsa-miR-1224-3p, hsa-miR-5195-3p, hsa-miR-516a-3p, hsa-miR-6768-5p, hsa-miR-6516-5p, hsa-miR-7847-3p,
hsa-miR-6747-3p, hsa-miR-4768-5p, hsa-miR-30e-3p, hsa-miR-557, hsa-miR-5698, hsa-miR-455-3p, hsa-miR-335-5p, hsa-miR-103a-3p, hsa-miR-507, hsa-miR-3912-5p, hsa-miR-5697, hsa-miR-587, hsa-let-7b-5p, hsa-miR-766-3p, hsa-miR-6836-3p, hsa-miR-1297, hsa-miR-3191-5p, hsa-miR-30a-3p, hsa-miR-4438, hsa-miR-6791-3p, hsa-miR-1296-5p, hsa-miR-6086, hsa-miR-7157-5p, hsa-miR-4772-3p, hsa-miR-196a-3p,
hsa-miR-4793-3p, hsa-miR-143-3p, hsa-miR-5089-5p, hsa-miR-6851-5p, hsa-miR-504-3p, hsa-miR-5088-3p, hsa-miR-4665-5p, hsa-miR-363-3p, hsa-let-7e-5p, hsa-miR-128-3p, hsa-miR-192-5p, hsa-miR-4260, hsa-miR-1307-3p, hsa-miR-4667-3p, hsa-miR-619-5p, hsa-miR-6503-3p, hsa-miR-450a-2-3p, hsa-miR-4291, hsa-miR-4651, hsa-miR-8064, hsa-miR-6512-3p, hsa-miR-3690, hsa-miR-376c-5p, hsa-miR-146a-5p, hsa-miR-4770,
hsa-miR-143-5p, hsa-miR-498-5p, hsa-miR-6720-5p, hsa-miR-32-5p, hsa-miR-4310, hsa-miR-4685-3p, hsa-miR-6507-3p, hsa-miR-6890-3p, hsa-miR-8062, hsa-miR-3681-5p, hsa-miR-20a-3p, hsa-miR-3128, hsa-miR-6504-3p, hsa-miR-6763-3p, hsa-miR-323b-3p, hsa-miR-6778-3p, hsa-miR-363-5p, hsa-miR-4722-3p, hsa-miR-3135a, hsa-miR-6088, hsa-miR-620, hsa-miR-6803-5p, hsa-miR-6880-5p, hsa-miR-6715b-5p, hsa-miR-1275,
hsa-miR-6741-3p, hsa-miR-4465, hsa-miR-938, hsa-miR-4748, hsa-miR-615-3p, hsa-miR-92a-3p, hsa-miR-6506-5p, hsa-miR-1470, hsa-miR-4537, hsa-miR-150-5p, hsa-miR-562, hsa-miR-1976, hsa-miR-16-5p, hsa-miR-4683, hsa-miR-4269, hsa-miR-130b-3p, hsa-miR-508-5p, hsa-miR-4287, hsa-miR-7151-3p, hsa-miR-25-3p, hsa-miR-376b-5p, hsa-miR-6867-5p, hsa-miR-8073, hsa-miR-122-5p, hsa-miR-6833-3p,
hsa-miR-4774-3p, hsa-miR-6886-3p, hsa-miR-10b-3p, hsa-miR-6849-3p, hsa-miR-6866-3p, hsa-miR-4638-5p, hsa-miR-767-5p, hsa-miR-26a-5p, hsa-miR-1292-3p, hsa-miR-215-5p, hsa-miR-874-3p, hsa-miR-193b-5p, hsa-miR-4464, hsa-miR-4279, hsa-miR-7110-5p, hsa-miR-599, hsa-miR-6867-3p, hsa-miR-221-5p, hsa-miR-6499-3p, hsa-miR-6749-5p, hsa-miR-2115-5p, hsa-miR-30c-1-3p, hsa-miR-1247-5p, hsa-miR-608, hsa-miR-8485,
hsa-miR-29a-3p, hsa-miR-6809-3p, hsa-miR-6513-3p
